Organism: Homo sapiens
Source: Harmonizome dataset GO Biological Process Annotations 2015
Set type: biological process

Genes (103):
- PSMD11 (proteasome 26S subunit, non-ATPase 11)
- PKD2 (polycystin 2, transient receptor potential cation channel)
- PSMA8 (proteasome 20S subunit alpha 8)
- TP53 (tumor protein p53)
- PSMD14 (proteasome 26S subunit, non-ATPase 14)
- MUC1 (mucin 1, cell surface associated)
- PSME3 (proteasome activator subunit 3)
- PSMB3 (proteasome 20S subunit beta 3)
- UBC (ubiquitin C)
- PSMD5 (proteasome 26S subunit, non-ATPase 5)
- ID2 (inhibitor of DNA binding 2)
- CRADD (CARD and death domain containing adaptor protein)
- PSMA6 (proteasome 20S subunit alpha 6)
- PSMC2 (proteasome 26S subunit, ATPase 2)
- FOXM1 (forkhead box M1)
- GML (glycosylphosphatidylinositol anchored molecule like)
- GTSE1 (G2 and S-phase expressed 1)
- UHRF2 (ubiquitin like with PHD and ring finger domains 2)
- BRCA1 (BRCA1 DNA repair associated)
- CASP2 (caspase 2)
- ATM (ATM serine/threonine kinase)
- TFAP4 (transcription factor AP-4)
- PSMA3 (proteasome 20S subunit alpha 3)
- PSMB9 (proteasome 20S subunit beta 9)
- PSMA1 (proteasome 20S subunit alpha 1)
- PSMD4 (proteasome 26S subunit ubiquitin receptor, non-ATPase 4)
- PSMC3 (proteasome 26S subunit, ATPase 3)
- CDK9 (cyclin dependent kinase 9)
- COP1 (COP1 E3 ubiquitin ligase)
- RRP8 (ribosomal RNA processing 8)
- FAP (fibroblast activation protein alpha)
- PSMA2 (proteasome 20S subunit alpha 2)
- PIDD1 (p53-induced death domain protein 1)
- PSMB11 (proteasome subunit beta 11)
- PSMD2 (proteasome 26S subunit ubiquitin receptor, non-ATPase 2)
- PSME1 (proteasome activator subunit 1)
- CCND1 (cyclin D1)
- CRLF3 (cytokine receptor like factor 3)
- MYBBP1A (MYB binding protein 1a)
- GATA6 (GATA binding protein 6)
- PSMD7 (proteasome 26S subunit, non-ATPase 7)
- CDK5 (cyclin dependent kinase 5)
- MYOG (myogenin)
- UBB (ubiquitin B)
- PSMD6 (proteasome 26S subunit, non-ATPase 6)
- GPER1 (G protein-coupled estrogen receptor 1)
- ZNF268 (zinc finger protein 268)
- PRKACA (protein kinase cAMP-activated catalytic subunit alpha)
- PSMD3 (proteasome 26S subunit, non-ATPase 3)
- HMGN5 (high mobility group nucleosome binding domain 5)
- PSMA4 (proteasome 20S subunit alpha 4)
- TRIAP1 (TP53 regulated inhibitor of apoptosis 1)
- PSMA7 (proteasome 20S subunit alpha 7)
- PSMB4 (proteasome 20S subunit beta 4)
- PSMD9 (proteasome 26S subunit, non-ATPase 9)
- CDKN1A (cyclin dependent kinase inhibitor 1A)
- MIF (macrophage migration inhibitory factor)
- MLXIPL (MLX interacting protein like)
- TGFB1 (transforming growth factor beta 1)
- PSMD1 (proteasome 26S subunit, non-ATPase 1)
- PHOX2B (paired like homeobox 2B)
- SOX4 (SRY-box transcription factor 4)
- PSMB6 (proteasome 20S subunit beta 6)
- AKT2 (AKT serine/threonine kinase 2)
- PSMB8 (proteasome 20S subunit beta 8)
- BIN1 (bridging integrator 1)
- UBA52 (ubiquitin A-52 residue ribosomal protein fusion product 1)
- CDKN1B (cyclin dependent kinase inhibitor 1B)
- PSMB5 (proteasome 20S subunit beta 5)
- PSMD8 (proteasome 26S subunit, non-ATPase 8)
- CDK2 (cyclin dependent kinase 2)
- PSMD13 (proteasome 26S subunit, non-ATPase 13)
- CDK5R1 (cyclin dependent kinase 5 regulatory subunit 1)
- PML (PML nuclear body scaffold)
- SETMAR (SET and mariner transposase domain methyltransferase)
- PSMB7 (proteasome 20S subunit beta 7)
- MDM2 (MDM2 proto-oncogene)
- HMGA2 (high mobility group AT-hook 2)
- DAB2IP (DAB2 interacting protein)
- PSMB1 (proteasome 20S subunit beta 1)
- PSMC4 (proteasome 26S subunit, ATPase 4)
- PSMC6 (proteasome 26S subunit, ATPase 6)
- MDM4 (MDM4 regulator of p53)
- SLC25A33 (solute carrier family 25 member 33)
- PSMD12 (proteasome 26S subunit, non-ATPase 12)
- PSMA5 (proteasome 20S subunit alpha 5)
- RNF112 (ring finger protein 112)
- PSMB2 (proteasome 20S subunit beta 2)
- MED25 (mediator complex subunit 25)
- RGCC (regulator of cell cycle)
- INSM1 (INSM transcriptional repressor 1)
- FGF10 (fibroblast growth factor 10)
- PSMC1 (proteasome 26S subunit, ATPase 1)
- CCNK (cyclin K)
- RPS27A (ribosomal protein S27a)
- PSMD10 (proteasome 26S subunit, non-ATPase 10)
- PSMC5 (proteasome 26S subunit, ATPase 5)
- PSME2 (proteasome activator subunit 2)
- NEUROD1 (neuronal differentiation 1)
- PSMB10 (proteasome 20S subunit beta 10)
- CDK4 (cyclin dependent kinase 4)
- PSME4 (proteasome activator subunit 4)
- PSMF1 (proteasome inhibitor subunit 1)

Gene list: regulation of cell cycle arrest
Any process that modulates the rate, frequency, or extent of cell cycle arrest, the process in which the cell cycle is halted during one of the normal phases. (Gene Ontology, GO_0071156)
Link: http://amigo.geneontology.org/amigo/term/GO:0071156
